Organism: Gallus gallus
Source: Gene Ontology annotations
Aspect: molecular function
Evidence codes: IBA biological aspect of ancestor; IEA electronic annotation

Genes annotated directly (2):
- EDN2: enables, IBA; IEA
- EDN3: enables, IBA; IEA

GO term: endothelin B receptor binding
Binding to an endothelin B receptor.
Identifier: GO:0031708
Parent terms: is a bombesin receptor binding
